Disease: Cornelia de Lange syndrome
Species: Rattus norvegicus
Database: Alliance of Genome Resources disease annotations
Description: A syndrome that is characterized by slow growth before and after birth, intellectual disability that is usually severe to profound, skeletal abnormalities involving the arms and hands, and distinctive facial features.
Identifier: DOID:11725
Synonyms: BDLS; Brachmann De Lange syndrome; CDL; CDLS; de Lange's syndrome; de Lange syndrome
Parent terms: is a monogenic disease; is a chromosomal disease; is a intellectual disability; is a syndrome; is a Multiple Abnormalities
Child terms with annotated genes: Cornelia de Lange syndrome 6 (1); Cornelia de Lange syndrome 1 (1); Cornelia de Lange syndrome 2 (2); Cornelia de Lange syndrome 3 (1); Cornelia de Lange syndrome 4 (2); Cornelia de Lange syndrome 5 (1)
Evidence codes: IEA electronic annotation

Associated genes (8):
- Hdac8 (histone deacetylase 8): implicated via orthology, IEA based on hdac8 (Dre)
- Mau2 (MAU2 sister chromatid cohesion factor): implicated via orthology, IEA based on MAU2 (Hsa)
- Nipbl (NIPBL, cohesin loading factor): implicated via orthology, IEA based on NIPBL (Hsa), Nipped-B (Dme), nipblb (Dre); IEA based on NIPBL (Hsa)
- Pds5a (PDS5 cohesin associated factor A): implicated via orthology, IEA based on Pds5a (Mmu)
- Rad21 (RAD21 cohesin complex component): implicated via orthology, IEA based on MCD1 (Sce), rad21a (Dre)
- Rad21l1 (RAD21 cohesin complex component like 1): implicated via orthology, IEA based on MCD1 (Sce)
- Smc1a (structural maintenance of chromosomes 1A): implicated via orthology, IEA based on smc1al (Dre)
- Smc3 (structural maintenance of chromosomes 3): implicated via orthology, IEA based on smc3 (Dre)

Further genes annotated to more specific terms (2):
Brd4, Smc1b
